Organism: Mus musculus
Source: Gene Ontology annotations
Aspect: biological process
Evidence codes: IBA biological aspect of ancestor; IDA direct assay; IGI genetic interaction; IMP mutant phenotype

Genes annotated directly (13):
- Gfus (GDP-L-fucose synthase): acts upstream of or within, IMP PMID:2568889
- Raet1e (retinoic acid early transcript 1E): acts upstream of or within, IDA PMID:11567106
- Prf1 (perforin 1 (pore forming protein)): acts upstream of or within, IDA PMID:15454490 | involved in, IDA PMID:21037563; IDA PMID:26306037; IMP PMID:7972104; IBA
- Stx11 (syntaxin 11): acts upstream of or within, IMP PMID:23042080
- Hprt1 (hypoxanthine phosphoribosyltransferase 1): acts upstream of or within, IMP PMID:12944494
- Ebag9 (estrogen receptor-binding fragment-associated gene 9): acts upstream of or within, IMP PMID:35482418
- Gzmb (granzyme B): acts upstream of or within, IMP PMID:16618603
- Emp2 (epithelial membrane protein 2): involved in, IDA PMID:12763482
- Serpinb9 (serine (or cysteine) peptidase inhibitor, clade B, member 9): acts upstream of or within, IMP PMID:16618603
- Serpinb9b (serine (or cysteine) peptidase inhibitor, clade B, member 9b): acts upstream of or within, IDA PMID:15454490
- Ctsc (cathepsin C): involved in, IGI with Ctsh PMID:20435891
- Gzmm (granzyme M (lymphocyte met-ase 1)): acts upstream of or within, IDA PMID:15454490
- Ctsh (cathepsin H): involved in, IGI with Ctsc PMID:20435891

Further genes annotated to more specific terms (4):
- Vamp8 (vesicle-associated membrane protein 8)
- Snap23 (synaptosomal-associated protein 23)
- Rab27a (RAB27A, member RAS oncogene family)
- Stxbp2 (syntaxin binding protein 2)

GO term: T cell mediated cytotoxicity
The directed killing of a target cell by a T cell through the release of granules containing cytotoxic mediators or through the engagement of death receptors.
Identifier: GO:0001913
Synonyms: T cell mediated apoptosis; T cell mediated cell death; T cell mediated cell killing; T lymphocyte mediated cytotoxicity; T-cell mediated apoptosis; T-cell mediated cell death
Parent terms: is a leukocyte mediated cytotoxicity; is a T cell mediated immunity
Child terms with annotated genes: cytotoxic T cell degranulation (5)
